Organism: Schizosaccharomyces pombe
Source: Gene Ontology annotations
Aspect: molecular function
Evidence codes: EXP inferred from experiment; ISO sequence orthology; NAS non-traceable author statement

Genes annotated directly (11):
- byr3: enables, ISO
- cbp7 (protein Cbp7): enables, ISO (has input cob1; part of mitochondrial translation)
- cbp8 (protein Cbp8): enables, NAS
- cpc2 (40S ribosomal protein RACK1): enables, EXP (happens during cellular response to oxidative stress; has input pyp2; part of positive regulation of translation in response to stress) PMID:19625445; EXP (happens during cellular response to oxidative stress; has input pyp1; part of positive regulation of translation in response to stress) PMID:19625445; EXP (happens during cellular response to oxidative stress; has input atf1; part of positive regulation of translation in response to stress) PMID:19625445; EXP (happens during cellular hyperosmotic salinity response; has input pyp2; part of positive regulation of translation in response to stress) PMID:19625445; 2 more
- mpa1 (protein Mpa1): enables, EXP (has input ppr10; occurs in mitochondrial matrix; part of mitochondrial translational initiation) PMID:28334955
- mrh5 (RNA helicase): contributes to, EXP PMID:34634819 | enables, EXP PMID:38499152
- mtf2: contributes to, EXP PMID:29458562; EXP PMID:34634819 | enables, EXP PMID:38499152
- ppr10 (protein Ppr10): enables, EXP PMID:28334955; EXP (occurs in mitochondrial matrix; part of mitochondrial translational initiation) PMID:28334955
- ppr4: contributes to, EXP PMID:34634819 | enables, EXP PMID:38499152
- sls1: contributes to, EXP PMID:34634819 | enables, EXP PMID:38499152
- tac1: enables, NAS

GO term: translation activator activity
Any of a group of soluble proteins functioning in the activation of ribosome-mediated translation of mRNA into a polypeptide.
Identifier: GO:0008494
Parent terms: is a translation regulator activity
